Organism: Homo sapiens
Source: Harmonizome dataset Rummagene Transcription Factor Associations 2026
Set type: transcription factor
Association: gene-transcription factor associations from automated text-mining of biomedical literature
Measurement: association by text-mining

Genes (59):
ANTXR2 ARHGAP28 ARID1B ARMC1 BLOC1S2 BNIP3L CCM2L COA3 CWC27 EPOR FAM13A FAM185A GGPS1 GIMAP5 GNS GOSR1 GZMB HS6ST1 IL2RG JAGN1 KLHDC8B MBNL3 METTL16 MFNG MINDY4
MR1 MTMR12 NAGS NID1 NOTO NPR2 NUDT21 PCDH1 PDGFRA PEAR1 PHF12 POLR2K PTPN21 RAB12 RFT1 RHBDD2 RPF2 SATB1 SCP2 SEC31B SET SIKE1 SLAIN2 SOD1 SSBP4
SYNM TBC1D5 TGFBR3 TMEM11 TMEM41A TUSC3 TXNL1 UPK3B ZFYVE21

Gene list: PMC12486367-Supplementary_Data2.pdf-168-NFYC_NFYC
Study: PMC12486367
